Organism: Caenorhabditis elegans
Source: WormCat

Genes (20):
- gcl-1 (BTB domain-containing protein)
- fem-3 (Sex-determination protein fem-3)
- mes-1 (Protein mes-1)
- R09E10.6 (DUF7778 domain-containing protein)
- puf-8 (PUM-HD domain-containing protein)
- htp-1 (HORMA domain-containing protein)
- smz-2 (PDZ domain-containing protein)
- zif-1 (Zinc finger-interacting factor 1)
- dsb-1 (Double-Strand Break factor)
- mei-1 (Meiotic spindle formation protein mei-1)
- spe-9 (Sperm transmembrane protein 9)
- spe-38 (uncharacterized protein)
- spch-3 (SPerm CHromatin enriched)
- zim-1 (C2H2-type domain-containing protein)
- sygl-1 (Ecdysone-induced protein 74EF)
- mog-3 (Pre-mRNA-splicing factor CWC25 homolog)
- meg-1 (Protein meg-1)
- snx-14 (Sorting nexin-12)
- smz-1 (PDZ domain-containing protein)
- spe-42 (Dendritic cell-specific transmembrane protein-like domain-containing protein)

Category: Development: germline
